GO term: U2-type spliceosomal complex
Species: Dictyostelium discoideum
Database: Gene Ontology annotations
Description: Any spliceosomal complex that forms during the splicing of a messenger RNA primary transcript to excise an intron that has canonical consensus sequences near the 5' and 3' ends.
Identifier: GO:0005684
Synonyms: major (U2-type) spliceosomal complex; major spliceosomal complex
Parent terms: is a spliceosomal complex
Child terms with annotated genes: commitment complex (6); U2-type prespliceosome (13); U2-type precatalytic spliceosome (4); U2-type catalytic step 1 spliceosome (6); U2-type catalytic step 2 spliceosome (8); U2-type post-mRNA release spliceosomal complex (2); U2-type post-spliceosomal complex (1)
Aspect: cellular component
Evidence codes: IBA biological aspect of ancestor; IEA electronic annotation; ISS sequence or structural similarity

Genes annotated directly (2):
- DDB_G0289547 (RNA recognition motif-containing protein RRM): part of, IBA; IEA
- sf3a1 (SWAP/Surp domain-containing protein): part of, ISS

Genes annotated directly: part of, IBA (8):
bud13, DDB_G0267796, DDB_G0281599, DDB_G0283901, DDB_G0292648, mfap1, rnf113, sf3b2

Further genes annotated to more specific terms (30):
- u2af2 (RNA recognition motif-containing protein RRM)
- stip-1 (D111/G-patch domain-containing protein)
- ccdc94 (hypothetical protein)
- prpf39 (pre-mRNA processing factor 39)
- sf3b1 (HEAT repeat-containing protein)
- eftud2 (U5 small nuclear ribonucleoprotein subunit)
- DDB_G0290649 (CCCH-type zinc finger-containing protein)
- prp18 (hypothetical protein)
- snrpG (LSM domain-containing protein)
- crop (Luc7 family protein)
- snrpD1 (LSM domain-containing protein)
- sf3a2 (U1-type zinc finger-containing protein)
- sf3b3 (CPSF domain-containing protein)
- stip-2 (D111/G-patch domain-containing protein)
- xab2 (TPR-like helical domain-containing protein)
- snrpb (LSM domain-containing protein)
- sf3b5 (splicing factor 3B subunit 10 family protein)
- DDB_G0278819 (HAT repeat-containing protein)
- snrpC (C2H2-type zinc finger-containing protein)
- snrpF (LSM domain-containing protein)
- snrp70 (U1 small nuclear ribonucleoprotein 70 kDa protein)
- snrpD3 (LSM domain-containing protein)
- cwc2 (pre-mRNA-splicing factor cwc2)
- lsm7 (LSM domain-containing protein)
- DDB_G0293596 (hypothetical protein)
- DDB_G0271014 (hypothetical protein)
- DDB_G0274995 (hypothetical protein)
- prp40 (FF domain-containing protein)
- prp19 (WD40 repeat-containing protein)
- sf1 (CCHC-type zinc finger-containing protein)
